Organism: Homo sapiens
Source: Enrichr library DisGeNET
Set type: genes associated with a disease
Resource: https://www.disgenet.org

Genes (13):
BIRC5, PAX5, HT, IL7, RHOH, FAS, MYC, LONP1, TP53, PIM1, DAP, BRAF, BCL2

Gene set: Thyroid Lymphoma
